Organism: Homo sapiens
Source: Enrichr library DisGeNET
Set type: genes associated with a disease
Resource: https://www.disgenet.org

Genes (376):
ABCB1, ABCB11, ABCB4, ABCB6, ABCC1, ABCC2, ABCC4, ABCG2, ADAM8, ADIPOQ, AHR, AIFM1, ALB, ALDOB, AMBP, ANXA2, APOA1, APOE, APOH, ARG1, ARNT, ASTN2, ATG5, ATOH8, ATP6V1D,
ATP8B1, ATR, BAX, BDH1, BTD, C19orf81, C3, CA3, CADPS2, CAMTA1, CAT, CCDC14, CCDC80, CCL2, CCR2, CDC25B, CDS1, CELA1, CHRM3, CLU, COL14A1, COL3A1, CP, CRYZ, CSF3,
CTLA4, CTNNB1, CTSE, CXCL1, CXCL10, CXCL8, CYP1A1, CYP1A2, CYP2A13, CYP2A6, CYP2A7, CYP2B6, CYP2C19, CYP2C9, CYP2E1, CYP3A4, CYP8B1, DGAT2, DHFR, DHRS7, DNAJB9, DNAJC12, DSC2, ECHDC1, EDEM1,
EIF2AK1, ENO1, EPHX1, ERLEC1, F2RL3, FADS1, FADS2, FASN, FCMR, FGA, FLT1, FMO3, GABPA, GADD45A, GC, GCLC, GGH, GOT1, GPT, GPX1, GSN, GSR, GSTK1, GSTM1, GSTM2,
GSTM3, GSTM4, GSTP1, GSTT1, HACL1, HADHA, HAO2, HAVCR1, HBA1, HBA2, HCP5, HLA-A, HLA-B, HLA-DQA1, HLA-DQB1, HLA-DRB1, HMGB1, HMOX1, HPD, HPGDS, HPX, HRH2, HSPG2, IFNA2, IFNG,
IGF1, IL10, IL11, IL17A, IL18, IL1A, IL1B, IL1R2, IL22, IL4, IL6, ITPR1, KITLG, KLHL1, KNG1, KRT18, LBP, LCN2, LGALS3, LINC01266, LRAT, LRBA, LTB4R, LTF, MAP1LC3B,
MAP3K5, MDH1, MED1, MIR100, MIR107, MIR10A, MIR10B, MIR122, MIR1246, MIR1247, MIR1249, MIR125B1, MIR125B2, MIR1260A, MIR1260B, MIR1273H, MIR1285-1, MIR1290, MIR1291, MIR1303, MIR1304, MIR1306, MIR1307, MIR130A, MIR130B,
MIR132, MIR1343, MIR141, MIR142, MIR1468, MIR148A, MIR149, MIR150, MIR151B, MIR152, MIR17, MIR181C, MIR188, MIR18A, MIR191, MIR192, MIR193A, MIR193B, MIR194-1, MIR19A, MIR200C, MIR21, MIR210, MIR217, MIR218-1,
MIR22, MIR221, MIR222, MIR23A, MIR23B, MIR27B, MIR29B2, MIR29C, MIR301A, MIR30A, MIR30B, MIR320A, MIR328, MIR335, MIR337, MIR338, MIR33B, MIR342, MIR345, MIR34A, MIR34C, MIR3591, MIR361, MIR3615, MIR362,
MIR367, MIR378A, MIR378C, MIR378I, MIR410, MIR421, MIR423, MIR4433B, MIR4448, MIR4492, MIR4507, MIR4516, MIR452, MIR455, MIR483, MIR484, MIR497, MIR499A, MIR503, MIR505, MIR5196, MIR532, MIR5588, MIR574, MIR589,
MIR592, MIR625, MIR627, MIR629, MIR651, MIR660, MIR6741, MIR6815, MIR6852, MIR744, MIR764, MIR766, MIR7704, MIR7977, MIR877, MIR885, MIR93, MIR99A, MIRLET7B, MIRLET7C, MIRLET7D, MIRLET7G, MIRLET7I, MLKL, MMP2,
MST1R, MTHFR, NAT2, NFE2L2, NFKB1, NFXL1, NOX4, NR1H3, NR1H4, NR1I2, NR1I3, NREP, OAS1, OR51E2, PAN2, PCOLCE, PCYT1A, PDK4, PEX11A, PLAT, PLG, PNP, POLG, PON1, PPARA,
PPARG, PPTC7, PRKDC, PTF1A, PTGS2, PTPRD, PZP, RAB31, RAD51B, RBM45, RBP1, RDH13, REEP5, RGN, RIPK3, RNF24, ROBO1, S100A11, S100A8, S100A9, SELENBP1, SERPINA6, SERPING1, SESN2, SGF29,
SLC10A7, SLC13A4, SLC22A8, SLC25A29, SLCO1B1, SLCO1B3, SLCO6A1, SLPI, SNX18, SOD1, SOD2, SOD3, SORD, SORL1, SPIN2A, SPP1, SRP72, SRXN1, SSRP1, ST6GAL1, STAT3, STAT4, SULT1C3, SULT1E1, SULT2B1,
SYCE1L, SYTL2, TAGLN2, TALDO1, TBC1D9, TBXA2R, TBXAS1, TCTN1, TF, TGFBR1, TMED7, TMEM117, TMEM164, TMEM38B, TNF, TPD52, TSBP1, TTR, UBA5, UGT1A9, UGT2B7, UNC93B1, VIM, VWF, WASL,
ZDHHC23

Gene set: Drug-Induced Liver Disease
